HOXD9 (homeobox D9)
Homo sapiens, RegNetwork

Targets (4):
CDH1, HMGB1, PKNOX1, HOXD9
